Organism: Mus musculus
Source: miEAA, NPInter mature

microRNAs (18):
mmu-miR-1193-3p mmu-miR-134-5p mmu-miR-143-3p mmu-miR-151-3p mmu-miR-200c-3p mmu-miR-218-5p mmu-miR-30c-5p mmu-miR-370-3p mmu-miR-374c-5p mmu-miR-384-3p mmu-miR-429-3p mmu-miR-500-3p mmu-miR-501-3p mmu-miR-5129-3p mmu-miR-542-3p mmu-miR-6901-5p mmu-miR-7002-3p mmu-miR-744-5p

microRNA set: linc1476
